Organism: Homo sapiens
Source: ChEA3 tissue library, fibroblast
Content: genes co-expressed with the factor in samples of this tissue

Co-expressed genes (300):
TRAV22, RP5-1106H14.1, MTND4LP3, HSPA8P17, RP11-788A1.1, KRTAP22-2, RFPL4AP6, MTCO1P55, SRY, TMEM196, RP11-495P10.4, STOML3, KB-1592A4.16, RLN1, RP11-639F1.3, RP11-462H3.2, SC22CB-1E7.1, MIX23P2, AKAIN1, DUSP29, HES3, OR8L1P, SOX3, IGLV2-33, TRBV16,
VN1R69P, RP11-373N24.2, MSX2P1, CDCA4P3, RP11-1118M6.2, FXYD6P3, RP11-220H4.2, TRDJ3, DUTP3, AC005777.3, RP1-197J16.1, OR2X1P, TMEM45B, GAPDHP56, FIGLA, RP11-701H24.9, CTB-127M13.1, ACTR3BP3, TRGJ1, TRGJ2, OR4A13P, RP11-294C11.11, RP11-586K12.5, RP11-113D6.9, RP11-448N3.1,
RP11-461O14.3, RP11-27G13.5, RP11-144A16.5, SMCO4P1, AC026185.1, RP11-296L20.1, RP11-378N18.1, FGF21, AC016694.2, MTND2P3, MTND2P20, RP11-641A6.8, LL22NC03-75A1.9, RP11-133L14.2, CYP4F36P, LARP7P1, IGLV3-29, IGHVIII-82, RP11-63N3.2, TRDJ2, TRAV17, CTD-2542C24.3, RP13-34L8.8, AC151960.1, TRAJ16,
TRAV8-5, IGKV2D-36, RP11-445P19.2, RP11-87N24.1, RP11-244C20.2, RP11-112L18.1, RP11-16O13.1, RP11-31H15.2, TRAV4, RP11-140I16.2, RP11-95P2.4, CST2P1, RPL39P31, TRDJ4, RP11-812E19.13, ART2BP, CTD-2008P7.7, GZMOP, DEFB117, RP11-12D5.4, RP11-167P23.4, RPL35AP18, IGHV3-38, IGHV3OR16-10, RP11-21I4.4,
DNAJC19P4, RP11-358N4.5, TRAJ59, AP000350.7, TRAJ53, RP11-443C10.3, RP11-130N24.2, RP1-151B14.9, NDUFB4P7, BX682235.1, AC010518.2, RP11-275O4.4, RP5-1004I9.2, AC009947.2, RP11-90P16.1, RP11-500K19.2, RP11-428G5.6, HMGN1P32, AC107399.1, AC006133.3, AC009491.2, AC004386.3, RP11-435I10.6, TRAJ44, CDY17P,
RP5-901A4.5, RP11-309H21.4, RP11-74M13.3, RP11-14J7.1, OR4R1P, TUBB1P2, TSPY24P, RP11-548K12.11, AC009491.1, RP11-543F8.3, RP11-475F14.1, AC103563.5, MTND3P3, FBP2P1, RP11-147B8.2, AC005042.1, AC006499.9, AC007322.5, AC008622.1, AC008641.1, AC008746.10, AC010154.2, AC010518.3, AC011380.1, AC012363.1,
AC015818.6, AC016734.1, AC017019.1, AC018902.1, AC022210.1, AC026449.1, AC055866.1, AC063956.1, AC063956.2, AC069499.1, AC073130.2, AC087499.8, AC098784.1, AC104581.1, AC105009.1, AL135842.1, AL138751.1, AL158839.1, AL162426.1, AL356135.1, AP001888.1, CH17-184J24.3, CH17-184J24.4, CH17-184J24.5, CH17-212P11.6,
CH17-220P3.1, CH17-220P3.2, CH17-220P3.3, CR759815.1, CR847794.1, CT476828.1, CT476828.10, CT476828.12, CT476828.13, CT476828.14, CT476828.15, CT476828.16, CT476828.17, CT476828.18, CT476828.19, CT476828.2, CT476828.23, CT476828.24, CT476828.25, CT476828.3, CT476828.4, CT476828.6, CT476828.7, CT476828.8, CT476828.9,
CTD-2057D4.2, CTD-3216D2.4, CYP3A137P, DASS-397D15.4, DASS-397D15.5, DEFA1B, DUX4L12, FAM197Y1P, GS1-388B5.8, GU182339.6, GU182343.5, GU182352.6, GU182354.3, GU182354.5, GU182358.3, HCG19P, HLA-N, IGHD1-1, IGHD1-14, IGHD1-20, IGHD1-26, IGHD1-7, IGHD1OR15-1A, IGHD1OR15-1B, IGHD2-15,
IGHD2-2, IGHD2-21, IGHD2-8, IGHD3-10, IGHD3-16, IGHD3-22, IGHD3-3, IGHD3-9, IGHD3OR15-3A, IGHD3OR15-3B, IGHD4-11, IGHD4-17, IGHD4-23, IGHD4-4, IGHD4OR15-4A, IGHD4OR15-4B, IGHD5-12, IGHD5-18, IGHD5-24, IGHD5-5, IGHD5OR15-5A, IGHD5OR15-5B, IGHD6-13, IGHD6-19, IGHD6-25,
IGHD6-6, IGHD7-27, IGHJ1, IGHJ1P, IGHJ2, IGHJ6, IGHV1-14, IGHV1OR16-2, IGHV3-37, IGHV3-52, IGHV3-54, IGHV3-65, IGHVII-62-1, IGHVII-65-1, IGHVIII-11-1, IGHVIII-22-2, IGHVIII-5-2, IGKV2-36, IGKV2-38, IGKV2-4, IGKV3-34, KB-1582A10.2, KRT18P53, KRTAP19-11P, MAS1LP1,
MICG, MRPS5P3, MTND1P1, NMTRS-TGA3-1, OR2AQ1P, OR2T7, PRR20FP, RBMY2YP, RP1-197O17.3, RP1-66C13.2, RP11-1437A8.2, RP11-1437A8.7, RP11-145M9.2, RP11-147B8.3, RP11-157B13.10, RP11-168J5.2, RP11-23E10.5, RP11-23E10.7, RP11-324E6.8, RP11-32B5.4, RP11-366N18.5, RP11-395E19.5, RP11-417P24.1, RP11-432M8.4, RP11-467N20.8

Transcription factor: DPRX (divergent-paired related homeobox)
